Organism: Rattus norvegicus
Source: Gene Ontology annotations
Aspect: biological process
Evidence codes: ISO sequence orthology

Genes annotated directly (1):
- Slc8a2 (solute carrier family 8 member A2): acts upstream of, ISO

Further genes annotated to more specific terms (42):
Slc12a1, Slc9a1, Nfat5, Dyrk2, Ptbp1, Myoz2, Akap6, Gsk3b, Ppia, Fhl2, Camta1, Igf1, Myoz1, Homer3, Mtor, Ppial4d, LOC120102456, Tnf, Tbc1d10c, Mir19a, Chp2, C16h10orf71, Mir1a-1, Plcg2, Homer2,
Cib1, Clec7a, Prnp, Actn3, Rcan1, Efhb, Sppl3, Mir1, Chp1, Erbb3, Akap5, Cmya5, Cherp, Mapk7, Atp2b4, Lmcd1, Nrg1

GO term: regulation of calcineurin-mediated signaling
Any process that modulates the frequency, rate or extent of calcineurin-mediated signaling.
Identifier: GO:0106056
Parent terms: is a regulation of calcium-mediated signaling
Regulates: regulates calcineurin-mediated signaling
Child terms with annotated genes: regulation of calcineurin-NFAT signaling cascade (40); negative regulation of calcineurin-mediated signaling (19); positive regulation of calcineurin-mediated signaling (18)
